GO term: regulation of mitotic spindle organization
Species: Rattus norvegicus
Database: Gene Ontology annotations
Description: Any process that modulates the rate, frequency or extent of the assembly, arrangement of constituent parts, or disassembly of the microtubule spindle during a mitotic cell cycle.
Identifier: GO:0060236
Synonyms: regulation of mitotic spindle organisation
Parent terms: is a regulation of spindle organization
Regulates: regulates mitotic spindle organization
Child terms with annotated genes: regulation of mitotic spindle assembly (23)
Aspect: biological process
Evidence codes: IBA biological aspect of ancestor; IEA electronic annotation; ISO sequence orthology; ISS sequence or structural similarity

Genes annotated directly (9):
- Map9 (microtubule-associated protein 9): involved in, IEA; ISO
- Fsd1 (fibronectin type III and SPRY domain containing 1): involved in, IBA; IEA; ISO
- Rae1 (ribonucleic acid export 1): involved in, ISS; IEA; ISO
- Numa1 (nuclear mitotic apparatus protein 1): involved in, IEA; ISO
- Tpx2 (TPX2, microtubule nucleation factor): involved in, IEA; ISO
- Ankrd53 (ankyrin repeat domain 53): involved in, IBA; ISO
- Bora (bora, aurora kinase A activator): involved in, ISS; IBA; IEA; ISO
- Pkd1 (polycystin 1, transient receptor potential channel interacting): acts upstream of or within, ISO
- Parp3 (poly (ADP-ribose) polymerase family, member 3): acts upstream of or within, ISO

Genes annotated directly: involved in, ISO (4):
Nup62, Tacc3, Gpsm2, Cltc

Genes annotated directly: involved in, ISS; ISO (4):
- Dctn1 (dynactin subunit 1)
- Dync1h1 (dynein cytoplasmic 1 heavy chain 1)
- Gnai1 (G protein subunit alpha i1)
- Psrc1 (proline and serine rich coiled-coil 1)

Further genes annotated to more specific terms (23):
- Chmp1a (charged multivesicular body protein 1A)
- Eml3 (EMAP like 3)
- Hspa1a (heat shock protein family A (Hsp70) member 1A)
- Hspa1b (heat shock protein family A (Hsp70) member 1B)
- Chmp3 (charged multivesicular body protein 3)
- Chmp7 (charged multivesicular body protein 7)
- Nat9 (N-acetyltransferase 9)
- Hnrnpu (heterogeneous nuclear ribonucleoprotein U)
- Tpr (translocated promoter region, nuclear basket protein)
- Ccsap (centriole, cilia and spindle-associated protein)
- Chmp6 (charged multivesicular body protein 6)
- Cep97 (centrosomal protein 97)
- Chmp2b (charged multivesicular body protein 2B)
- Chmp4b (charged multivesicular body protein 4B)
- Ube2m (ubiquitin-conjugating enzyme E2M)
- Ripor2 (RHO family interacting cell polarization regulator 2)
- Plk1 (polo-like kinase 1)
- Vps4b (vacuolar protein sorting 4 homolog B)
- Chmp2a (charged multivesicular body protein 2A)
- Chmp1b (charged multivesicular body protein 1B)
- Drg1 (developmentally regulated GTP binding protein 1)
- Chmp4c (charged multivesicular body protein 4C)
- Chmp5 (charged multivesicular body protein 5)
